microRNA set: EZH2
Species: Homo sapiens
Database: miEAA, TransmiR Transcription factors precursor

microRNAs (566):
hsa-let-7c, hsa-mir-1-1, hsa-mir-101-1, hsa-mir-101-2, hsa-mir-10392, hsa-mir-10393, hsa-mir-10394, hsa-mir-10395, hsa-mir-10396a, hsa-mir-10397, hsa-mir-10399, hsa-mir-10400, hsa-mir-10527, hsa-mir-106b, hsa-mir-10a, hsa-mir-11181, hsa-mir-1179, hsa-mir-1181, hsa-mir-1182, hsa-mir-1184-1, hsa-mir-1184-2, hsa-mir-1184-3, hsa-mir-1199, hsa-mir-1200, hsa-mir-12116,
hsa-mir-12119, hsa-mir-12121, hsa-mir-12127, hsa-mir-12131, hsa-mir-12135, hsa-mir-12136, hsa-mir-1224, hsa-mir-1226, hsa-mir-1227, hsa-mir-1233-1, hsa-mir-1234, hsa-mir-124-3, hsa-mir-1243, hsa-mir-1244-1, hsa-mir-1244-2, hsa-mir-1244-3, hsa-mir-1244-4, hsa-mir-1247, hsa-mir-1253, hsa-mir-1255a, hsa-mir-1255b-2, hsa-mir-1262, hsa-mir-1264, hsa-mir-1268b, hsa-mir-1271,
hsa-mir-1272, hsa-mir-1277, hsa-mir-1278, hsa-mir-128-2, hsa-mir-1281, hsa-mir-1282, hsa-mir-1287, hsa-mir-1289-2, hsa-mir-129-2, hsa-mir-1291, hsa-mir-1294, hsa-mir-1298, hsa-mir-1301, hsa-mir-1302-10, hsa-mir-1302-11, hsa-mir-1302-3, hsa-mir-1304, hsa-mir-1306, hsa-mir-1307, hsa-mir-133a-2, hsa-mir-1343, hsa-mir-135b, hsa-mir-137, hsa-mir-139, hsa-mir-141,
hsa-mir-143, hsa-mir-1469, hsa-mir-146a, hsa-mir-147b, hsa-mir-149, hsa-mir-155, hsa-mir-15a, hsa-mir-16-1, hsa-mir-17, hsa-mir-181c, hsa-mir-181d, hsa-mir-1825, hsa-mir-1843, hsa-mir-186, hsa-mir-18a, hsa-mir-1908, hsa-mir-1909, hsa-mir-1911, hsa-mir-1912, hsa-mir-1913, hsa-mir-1914, hsa-mir-1915, hsa-mir-192, hsa-mir-193a, hsa-mir-194-2,
hsa-mir-196a-1, hsa-mir-196b, hsa-mir-19a, hsa-mir-19b-1, hsa-mir-200a, hsa-mir-200b, hsa-mir-200c, hsa-mir-203a, hsa-mir-203b, hsa-mir-20a, hsa-mir-21, hsa-mir-217, hsa-mir-218-1, hsa-mir-218-2, hsa-mir-219a-1, hsa-mir-219a-2, hsa-mir-219b, hsa-mir-23a, hsa-mir-2467, hsa-mir-25, hsa-mir-2682, hsa-mir-26a-1, hsa-mir-26a-2, hsa-mir-26b, hsa-mir-27a,
hsa-mir-2909, hsa-mir-301a, hsa-mir-3064, hsa-mir-3065, hsa-mir-3074, hsa-mir-3085, hsa-mir-30a, hsa-mir-30b, hsa-mir-30d, hsa-mir-31, hsa-mir-3115, hsa-mir-3120, hsa-mir-3121, hsa-mir-3124, hsa-mir-3126, hsa-mir-3127, hsa-mir-3128, hsa-mir-3131, hsa-mir-3133, hsa-mir-3136, hsa-mir-3140, hsa-mir-3143, hsa-mir-3146, hsa-mir-3150a, hsa-mir-3151,
hsa-mir-3153, hsa-mir-3160-1, hsa-mir-3167, hsa-mir-3170, hsa-mir-3175, hsa-mir-3182, hsa-mir-3183, hsa-mir-3185, hsa-mir-3187, hsa-mir-3188, hsa-mir-3189, hsa-mir-3192, hsa-mir-3193, hsa-mir-3194, hsa-mir-3196, hsa-mir-3198-2, hsa-mir-32, hsa-mir-3200, hsa-mir-3202-1, hsa-mir-3202-2, hsa-mir-320b-2, hsa-mir-320d-1, hsa-mir-320e, hsa-mir-324, hsa-mir-335,
hsa-mir-346, hsa-mir-34a, hsa-mir-34b, hsa-mir-34c, hsa-mir-3605, hsa-mir-3614, hsa-mir-3615, hsa-mir-3616, hsa-mir-3618, hsa-mir-3621, hsa-mir-3646, hsa-mir-3648-2, hsa-mir-3654, hsa-mir-3655, hsa-mir-3658, hsa-mir-3665, hsa-mir-3666, hsa-mir-3684, hsa-mir-3688-2, hsa-mir-3691, hsa-mir-375, hsa-mir-378i, hsa-mir-3909, hsa-mir-3911, hsa-mir-3912,
hsa-mir-3913-1, hsa-mir-3913-2, hsa-mir-3918, hsa-mir-3920, hsa-mir-3935, hsa-mir-3942, hsa-mir-3943, hsa-mir-3978, hsa-mir-4251, hsa-mir-4254, hsa-mir-4257, hsa-mir-4258, hsa-mir-4263, hsa-mir-4274, hsa-mir-4278, hsa-mir-4281, hsa-mir-4285, hsa-mir-429, hsa-mir-4295, hsa-mir-4297, hsa-mir-4301, hsa-mir-4308, hsa-mir-4312, hsa-mir-4317, hsa-mir-4320,
hsa-mir-4321, hsa-mir-4422, hsa-mir-4426, hsa-mir-4427, hsa-mir-4428, hsa-mir-4436b-1, hsa-mir-4439, hsa-mir-4440, hsa-mir-4441, hsa-mir-4442, hsa-mir-4446, hsa-mir-4448, hsa-mir-4451, hsa-mir-4470, hsa-mir-4473, hsa-mir-4474, hsa-mir-4476, hsa-mir-4477a, hsa-mir-4477b, hsa-mir-448, hsa-mir-4485, hsa-mir-4486, hsa-mir-4488, hsa-mir-4489, hsa-mir-4492,
hsa-mir-4498, hsa-mir-449a, hsa-mir-449b, hsa-mir-449c, hsa-mir-4500, hsa-mir-4501, hsa-mir-4502, hsa-mir-4503, hsa-mir-4511, hsa-mir-4512, hsa-mir-4519, hsa-mir-451b, hsa-mir-4520-1, hsa-mir-4520-2, hsa-mir-4522, hsa-mir-4534, hsa-mir-454, hsa-mir-4540, hsa-mir-455, hsa-mir-4633, hsa-mir-4634, hsa-mir-4636, hsa-mir-4638, hsa-mir-4640, hsa-mir-4644,
hsa-mir-4647, hsa-mir-4654, hsa-mir-4655, hsa-mir-4656, hsa-mir-4660, hsa-mir-4666a, hsa-mir-4671, hsa-mir-4673, hsa-mir-4680, hsa-mir-4681, hsa-mir-4684, hsa-mir-4687, hsa-mir-4688, hsa-mir-4689, hsa-mir-4690, hsa-mir-4692, hsa-mir-4696, hsa-mir-4700, hsa-mir-4709, hsa-mir-4715, hsa-mir-4721, hsa-mir-4722, hsa-mir-4724, hsa-mir-4726, hsa-mir-4729,
hsa-mir-4731, hsa-mir-4734, hsa-mir-4736, hsa-mir-4737, hsa-mir-4740, hsa-mir-4742, hsa-mir-4746, hsa-mir-4747, hsa-mir-4748, hsa-mir-4750, hsa-mir-4751, hsa-mir-4753, hsa-mir-4758, hsa-mir-4761, hsa-mir-4762, hsa-mir-4765, hsa-mir-4768, hsa-mir-4771-2, hsa-mir-4774, hsa-mir-4779, hsa-mir-4781, hsa-mir-4783, hsa-mir-4784, hsa-mir-4785, hsa-mir-4786,
hsa-mir-4795, hsa-mir-4798, hsa-mir-4801, hsa-mir-4802, hsa-mir-4804, hsa-mir-483, hsa-mir-486-1, hsa-mir-489, hsa-mir-490, hsa-mir-5004, hsa-mir-5006, hsa-mir-5009, hsa-mir-504, hsa-mir-5047, hsa-mir-5087, hsa-mir-5089, hsa-mir-5094, hsa-mir-5188, hsa-mir-5189, hsa-mir-548a-3, hsa-mir-548aa-1, hsa-mir-548ao, hsa-mir-548aq, hsa-mir-548as, hsa-mir-548av,
hsa-mir-548ax, hsa-mir-548b, hsa-mir-548d-1, hsa-mir-548f-1, hsa-mir-548f-2, hsa-mir-548h-3, hsa-mir-548s, hsa-mir-554, hsa-mir-555, hsa-mir-556, hsa-mir-5572, hsa-mir-5579, hsa-mir-5584, hsa-mir-5588, hsa-mir-559, hsa-mir-561, hsa-mir-568, hsa-mir-5682, hsa-mir-5685, hsa-mir-5687, hsa-mir-5688, hsa-mir-5691, hsa-mir-5692c-2, hsa-mir-5697, hsa-mir-5698,
hsa-mir-5704, hsa-mir-5708, hsa-mir-575, hsa-mir-577, hsa-mir-578, hsa-mir-580, hsa-mir-582, hsa-mir-585, hsa-mir-590, hsa-mir-592, hsa-mir-593, hsa-mir-597, hsa-mir-598, hsa-mir-601, hsa-mir-602, hsa-mir-603, hsa-mir-604, hsa-mir-605, hsa-mir-606, hsa-mir-6068, hsa-mir-6079, hsa-mir-6080, hsa-mir-6086, hsa-mir-611, hsa-mir-6124,
hsa-mir-6125, hsa-mir-6126, hsa-mir-613, hsa-mir-6132, hsa-mir-615, hsa-mir-617, hsa-mir-618, hsa-mir-621, hsa-mir-622, hsa-mir-627, hsa-mir-629, hsa-mir-630, hsa-mir-632, hsa-mir-636, hsa-mir-637, hsa-mir-642a, hsa-mir-645, hsa-mir-647, hsa-mir-648, hsa-mir-6502, hsa-mir-6512, hsa-mir-6513, hsa-mir-6514, hsa-mir-6515, hsa-mir-652,
hsa-mir-6529, hsa-mir-653, hsa-mir-658, hsa-mir-659, hsa-mir-661, hsa-mir-663a, hsa-mir-663b, hsa-mir-664b, hsa-mir-6717, hsa-mir-6719, hsa-mir-6720, hsa-mir-6721, hsa-mir-6726, hsa-mir-6727, hsa-mir-6728, hsa-mir-6731, hsa-mir-6733, hsa-mir-6737, hsa-mir-6743, hsa-mir-6747, hsa-mir-6748, hsa-mir-6752, hsa-mir-6753, hsa-mir-6755, hsa-mir-6756,
hsa-mir-6759, hsa-mir-6764, hsa-mir-6768, hsa-mir-6770-1, hsa-mir-6770-2, hsa-mir-6770-3, hsa-mir-6774, hsa-mir-6786, hsa-mir-6788, hsa-mir-6790, hsa-mir-6792, hsa-mir-6794, hsa-mir-6796, hsa-mir-6797, hsa-mir-6798, hsa-mir-6802, hsa-mir-6803, hsa-mir-6804, hsa-mir-6806, hsa-mir-6807, hsa-mir-6811, hsa-mir-6812, hsa-mir-6813, hsa-mir-6816, hsa-mir-6817,
hsa-mir-6819, hsa-mir-6820, hsa-mir-6823, hsa-mir-6825, hsa-mir-6828, hsa-mir-6831, hsa-mir-6832, hsa-mir-6833, hsa-mir-6834, hsa-mir-6840, hsa-mir-6842, hsa-mir-6844, hsa-mir-6847, hsa-mir-6848, hsa-mir-6849, hsa-mir-6850, hsa-mir-6852, hsa-mir-6857, hsa-mir-6858, hsa-mir-6859-3, hsa-mir-6860, hsa-mir-6866, hsa-mir-6872, hsa-mir-6873, hsa-mir-6874,
hsa-mir-6875, hsa-mir-6878, hsa-mir-6881, hsa-mir-6882, hsa-mir-6885, hsa-mir-6886, hsa-mir-6887, hsa-mir-6891, hsa-mir-6892, hsa-mir-6894, hsa-mir-6895, hsa-mir-7-1, hsa-mir-7-3, hsa-mir-708, hsa-mir-7106, hsa-mir-7111, hsa-mir-7152, hsa-mir-761, hsa-mir-762, hsa-mir-764, hsa-mir-765, hsa-mir-769, hsa-mir-7704, hsa-mir-7705, hsa-mir-7843,
hsa-mir-7844, hsa-mir-7851, hsa-mir-7855, hsa-mir-7856, hsa-mir-7973-2, hsa-mir-7974, hsa-mir-7976, hsa-mir-7978, hsa-mir-8058, hsa-mir-8063, hsa-mir-8066, hsa-mir-8075, hsa-mir-8077, hsa-mir-8078, hsa-mir-8082, hsa-mir-8089, hsa-mir-873, hsa-mir-876, hsa-mir-887, hsa-mir-9-1, hsa-mir-9-2, hsa-mir-9-3, hsa-mir-921, hsa-mir-922, hsa-mir-92a-1,
hsa-mir-92b, hsa-mir-93, hsa-mir-935, hsa-mir-937, hsa-mir-938, hsa-mir-939, hsa-mir-941-1, hsa-mir-941-2, hsa-mir-941-3, hsa-mir-941-4, hsa-mir-941-5, hsa-mir-943, hsa-mir-95, hsa-mir-9718, hsa-mir-9898, hsa-mir-9983
